Relations of Homo sapiens C12orf50 in MSigDB transcription factor motif sets, through Pathway Commons

C12orf50 has its expression controlled by AR; CEBPA; CRX; ESRRA; FOXF2; FOXL1; FOXM1; FOXO1; FOXO3; FOXO4; GATA4; HAND1; HNF1A; HSF1; HSF2; MYOG; PAX2; PAX4; PITX2; POU1F1; SRY; STAT5A; STAT6.